# achalasia

Organism: Drosophila melanogaster
Source: Alliance of Genome Resources disease annotations
Evidence codes: IEA electronic annotation

An esophageal disease that is characterized by an inability of the esophagus to move food toward the stomach resulting from the lower esophogeal sphincter not fully relaxing during swallowing.

Associated genes (7):
- Aladin (aladin): implicated via orthology, IEA based on AAAS (Hsa)
- CG13137 (uncharacterized protein): implicated via orthology, IEA based on AAAS (Hsa)
- CG13625 (uncharacterized protein): implicated via orthology, IEA based on BUD13 (Hsa)
- Lam (Lamin): implicated via orthology, IEA based on Lmna (Mmu)
- LamC (Lamin C): implicated via orthology, IEA based on Lmna (Mmu)
- Nos (Nitric oxide synthase): implicated via orthology, IEA based on Nos1 (Mmu)
- sty (sprouty): implicated via orthology, IEA based on Spry2 (Mmu)

Further genes annotated to more specific terms (2):
- Gmppa (GDP-mannose pyrophosphorylase A)
- Ndc1 (Nuclear division cycle 1)

Identifier: DOID:9164
Synonyms: achalasia of cardia; achalasia of esophagus; achalasias; cardiospasm; cardiospasms; esophageal achalasia
Parent terms: is a dyskinesia of esophagus
Child terms with annotated genes: triple-A syndrome (2); neurodevelopmental disorder with achalasia, polyneuropathy, and alacrima (1); Familial Esophageal Achalasia (1)
